# chondroitin sulfate proteoglycan binding

Organism: Mus musculus
Source: Gene Ontology annotations
Aspect: molecular function
Evidence codes: IPI physical interaction; ISO sequence orthology; ISS sequence or structural similarity

Binding to a chondroitin sulfate proteoglycan, any proteoglycan containing chondroitin sulfate as the glycosaminoglycan carbohydrate unit.

Genes annotated directly (3):
- Ptn (pleiotrophin): enables, ISO
- Ptprf (protein tyrosine phosphatase receptor type F): enables, IPI with PR:Q62059 (has input PR:Q62059) PMID:21976490
- Sema5a (sema domain, seven thrombospondin repeats (type 1 and type 1-like), transmembrane domain (TM) and short cytoplasmic domain, (semaphorin) 5A): enables, ISS; ISO

Complexes and other annotated entities (1):
- Tenascin-R complex: enables, IPI PMID:10773191

Identifier: GO:0035373
Parent terms: is a proteoglycan binding
